Organism: Homo sapiens
Source: Harmonizome dataset CCLE Cell Line Gene CNV Profiles
Set type: cell line
Association: gene-cell line associations by copy number variation of gene across cell lines
Measurement: copy number variation by microarray

High copy number (94):
AKAP14, TEC, HNMT, PDPK1, IGSF22, LRP5L, NR4A3, EPHX2, MED26, IL1RN, DRC4, BRCA1, KRT83, MIR4435-2HG, HS3ST2, MGAT5, TRIM6, TRIM6-TRIM34, SNORD115-2, LOC100131257, CMIP, SNORD115-3, SNORD115-8, SNORD115-4, SNORD115-6,
SNORD115-7, FRRS1, LINC01014, CTDSPL, POLR3K, SYT15, GPRIN2, SNORD115-29, SNORD115-43, SNORD115-36, SNORD115-11, SNORD115-9, SNORD115-10, SNORD115-5, SNORD115-12, NRCAM, VENTX, KNDC1, UTF1, MIR202, ADAM8, ADGRA1, TUBGCP2, ZNF511, CFAP46,
SNORD109B, SNORD109A, SNRNP25, PRAP1, CALY, FUOM, LINC01168, FRG2B, DPP10, SHLD2, PAOX, MIR3944, ECHS1, GPR39, STYK1, RNASE3, RNASE2CP, SPRN, HNRNPA1P33, NPY4R, OCM2, MZT2A, CNTN6, ADAMTS14, OR11H4,
OR11H6, COMT, LINC00842, TUBA3D, MTG1, SPRNP1, CTSLP2, SYCE1, SCART1, CYP2E1, CLIC5, XKR6, ELK2AP, PTPRG, LOC729732, SPAG11A, FAM90A10, FAM90A7, DEFB4A

Low copy number (294):
MIR4252, ESPN, EBF4, NOL9, TNFRSF25, PLEKHG5, TAS1R1, CTDP1, HES2, XAF1, HES3, RPL22, GPR153, RNF207, ICMT, ACOT7, ZZEF1, LIPH, TMEM41A, IGF2BP2-AS1, IGF2BP2, SENP2, TRA2B, NMRAL2P, FBXO39,
PER3, PTPA, MUC20, TBX3, CHD5, KCNAB2, TBX5, TBX5-AS1, ETV5, MIR548A3, AZIN1, ATP6V1C1, ZBTB48, YWHAZ, ZNF706, NACA4P, SLEAR, MIR5680, RRM2B, FANK1, UBR5, KLF10, STK38L, MAP3K13, HS1BP3,
KLHL21, KCNQ3, CORO2A, MIR3151, DCAF13, BAALC-AS2, NPHP4, ODF1, FREY1, MAPK8IP1, LARGE2, PEX16, SNORA47, CRHBP, AGGF1, ZBED3, F2R, NCRUPAR, S100Z, OTP, ME2, BAALC-AS1, SLC35C1, CRY2, SLC25A32,
AK5, TENT2, LINC02716, LOC100507384, BHMT2, DMGDH, MIR5003, BHMT, JMY, GUSBP15, TMEM171, MIR4804, F2RL2, WDR41, MRO, ELAC1, KANSL1-AS1, CTHRC1, BAALC, HECW1, PIK3R1, PMCHL2, MIR4803, NLRP11, ABCC1,
MAP1B, F2RL1, TBCA, SCAMP1, PRDM14, MIR548AO, FLJ46284, CARTPT, PTCD2, MRPS27, TNPO1, MCCC2, MEX3C, ZBED3-AS1, BDP1, DNAH17, KCNAB1, PABPC5, CHST1, FCHO2, FZD6, FARS2, HOMER1, TSPAN5, LHFPL2,
GTF2H2B, SMA4, SERF1A, SERF1B, SMN1, SMN2, OTOAP1, PHF21A, SLCO5A1, LOC728084, MIR203B, KIF26A, ASPG, MIR203A, KGD4, CDK7, CCDC125, CENPH, TAF9, CCNB1, SLC30A5, KITLG, LINC01630, MIR548G, NCOA2,
GALNT4, POC1B-GALNT4, DUSP6, MARVELD2, RAD17, SUZ12P1, CD180, ADARB2, ATP2B1, SIRPB1, AP3B1, ATP2B1-AS1, ZNF366, EBI3, ANKRD24, SIRT6, CREB3L3, C1orf94, EXD1, RUNX1T1, NDUFAF1, CHP1, OIP5-AS1, POC1B, SREK1IP1,
SHISAL2B, ARHGEF38-IT1, YJU2, KIF26B, RTF1, NUSAP1, OIP5, CENPK, PPWD1, NLN, RGS7BP, TRAPPC13, TRIM23, MAGI2, LOC100303749, HTR1A, PLD1, SGTB, RBM19, SLITRK3, VCX3B, FAM9B, FAM9A, SV2C, PDE8B,
MIR153-2, KANSL1, ST8SIA4, MAP2K2, LOC100288814, SMAD4, LRRC70, MIR4789, DAPK3, MIR637, EPSTI1, GIN1, MACIR, PPIP5K2, LIX1, ERAP1, ERBIN, TJP3, APBA3, MRPL54, MATK, RAX2, NMRK2, LOC100133050, CHRNA7,
RNF180, RGMB-AS1, RGMB, SI, LNPEP, LOC100289230, RIOK2, SLCO4C1, DNAJB6, NUDT12, KCND2, FAM174A, ATCAY, ERAP2, PAM, PNPLA3, EIPR1, SREK1, ZFR2, CHD1, SH3BP4, SLCO6A1, ZBTB7A, SNORD37, EEF2,
CAST, LOC642366, ISL1, GRHL2, GPR143, SAMM50, GSTM2, IPO11, EFCAB6-AS1, PIAS4, XYLT1, ADAMTS6, ANOS1, ARHGEF38, PELO, GTF2H2, CLCA4, MPPED1, FOLH1B, NDUFS4, FST, LINC00547, CWC27, WNK1, PARVB,
ITGA2, LOC647859, HSPB3, SNX18, MIR581, SULT4A1, PNPLA5, TRIM77, GPBP1, IQGAP2, RAB9BP1, THSD7B, NEGR1, WWC3, TYR, FABP5P3, LINC01003, MIR4493, MAST4

Gene set: PANC0504
